Organism: Mus musculus
Source: Mouse Genome Informatics, Mammalian Phenotype annotations of single-gene genotypes

Genes whose perturbation gives this phenotype (5):
- Wnt10a (WNT family member 10A): Wnt10a<tm1.1Smr>/Wnt10a<tm1.1Smr> PMID:28589954
- Sox2 (SRY (sex determining region Y)-box 2): Sox2<tm1Lpev>/Sox2<tm3Lpev> PMID:17015430
- Bdnf (brain derived neurotrophic factor): Bdnf<tm1Jae>/Bdnf<tm1Jae> PMID:12620975; Bdnf<tm1(Ntf3)Pern>/Bdnf<tm1(Ntf3)Pern> PMID:12620975; Bdnf<tm1Lfr>/Bdnf<tm1Lfr> PMID:10363708
- Egfr (epidermal growth factor receptor): Egfr<tm1Mag>/Egfr<tm1Mag> PMID:7618084
- Elp1 (elongator complex protein 1): Elp1<tm1.2Id>/Elp1<tm1.2Id> PMID:22922231; Elp1<tm1.1Id>/Elp1<tm1.2Id> PMID:22922231

Phenotype: abnormal fungiform papillae morphology
any structural anomaly of the mushroom-shaped papillae, which have a single taste bud at the tip, located mostly on the dorsal anterior portion of the tongue
Identifier: MP:0006257
Parent terms: is a abnormal gustatory papillae morphology
